Organism: Xenopus laevis
Source: Alliance of Genome Resources disease annotations
Evidence codes: IEA electronic annotation

Associated genes (2):
- pus1.S (pseudouridylate synthase 1 S homeolog): implicated via orthology, IEA based on PUS1 (Hsa)
- pus1.L (pseudouridylate synthase 1 L homeolog): implicated via orthology, IEA based on PUS1 (Hsa)

Disease: myopathy, lactic acidosis, and sideroblastic anemia 1
A myopathy, lactic acidosis, and sideroblastic anemia that has material basis in homozygous or compound heterozygous mutation in PUS1 on 12q24.
Identifier: DOID:0111185
Synonyms: MLASA1; PUS1-RELATED CONDITION
Parent terms: is a myopathy, lactic acidosis, and sideroblastic anemia
